Gene set: late endosome membrane
Species: Homo sapiens
Database: Harmonizome dataset GO Cellular Component Annotations 2015
Description: The lipid bilayer surrounding a late endosome. (Gene Ontology, GO_0031902)
Link: http://amigo.geneontology.org/amigo/term/GO:0031902
Set type: cellular component

Genes (90):
STARD3, VPS39, IFITM3, PIP4P1, GOSR2, SNF8, OSBPL9, VAC14, ATG9A, CHMP4B, SLC9A9, ELAPOR1, CLCN4, HLA-DMB, CHMP4A, VAMP7, MITD1, LAMTOR1, NDFIP2, CHMP4C, NSG2, VTI1A, GALNTL5, SLC11A1, CHMP6,
MARCHF1, ARL8A, AP5M1, TMEM9, VPS4B, VPS37C, VPS37A, HLA-DRB5, VPS4A, PMEL, CLCN3, PIP4P2, VPS37D, ARL8B, VPS33A, ANXA2, RHOB, CHMP2B, CD300LG, CD63, VPS18, STX8, VPS16, SPPL2A, HGS,
RAB27B, VAMP8, TMEM106B, RNF13, LAMP2, NTRK1, FIG4, VPS33B, TSG101, HLA-DRB3, VPS11, VTI1B, VPS37B, NPC1, HLA-DRA, SLC29A3, PLD1, CHMP2A, VPS28, MVB12A, ABCA5, RAB27A, MVB12B, RILP, OSBPL11,
STARD3NL, AP5S1, MCOLN1, CYB561A3, HLA-DRB4, PIKFYVE, TMEM59, ANXA6, HLA-DRB1, SNX16, SLC11A2, TMEM165, MMD, MICALL1, CHMP1B
